Mitochondrial Membrane Organization (GO:0007006)
Homo sapiens, Enrichr library GO Biological Process 2026

Set type: genes annotated to a Gene Ontology biological process
Resource: http://www.geneontology.org/

Genes (27):
CIBAR1, COX18, TMEM11, CHCHD3, PLSCR3, MFN2, MTX1, APOOL, IMMT, MAIP1, TIMM50, APOO, MICOS13, MTX2, SAMM50, HSPA9, CHCHD6, STARD7, DNAJC11, MICOS10, GHITM, MOAP1, TAFAZZIN, OPA1, CHCHD10,
MTX3, LETM1
